macrocytic anemia
Homo sapiens, Harmonizome dataset DISEASES Text-mining Gene-Disease Association Evidence Scores

Set type: disease
Association: gene-disease associations from automated text-mining of biomedical literature
Measurement: association by text-mining

Genes (128):
- CBLIF (cobalamin binding intrinsic factor)
- SLC19A2 (solute carrier family 19 member 2)
- TCN2 (transcobalamin 2)
- CUBN (cubilin)
- MTR (5-methyltetrahydrofolate-homocysteine methyltransferase)
- CBL (Cbl proto-oncogene)
- RPS14 (ribosomal protein S14)
- RPS19 (ribosomal protein S19)
- TCN1 (transcobalamin 1)
- MMUT (methylmalonyl-CoA mutase)
- RPL11 (ribosomal protein L11)
- SLC19A3 (solute carrier family 19 member 3)
- MMACHC (metabolism of cobalamin associated C)
- SLC46A1 (solute carrier family 46 member 1)
- RPS26 (ribosomal protein S26)
- RPL5 (ribosomal protein L5)
- SFXN4 (sideroflexin 4)
- DHFR (dihydrofolate reductase)
- SMIM3 (small integral membrane protein 3)
- MMAA (metabolism of cobalamin associated A)
- RPS17 (ribosomal protein S17)
- RPS24 (ribosomal protein S24)
- MTRR (5-methyltetrahydrofolate-homocysteine methyltransferase reductase)
- CD320 (CD320 molecule)
- PIGA (phosphatidylinositol glycan anchor biosynthesis class A)
- FTCD (formimidoyltransferase cyclodeaminase)
- PGA3 (pepsinogen A3)
- PGA4 (pepsinogen A4)
- FTL (ferritin light chain)
- FTH1 (ferritin heavy chain 1)
- CDAN1 (codanin 1)
- RPS26P6 (ribosomal protein S26 pseudogene 6)
- GAST (gastrin)
- HACL1 (2-hydroxyacyl-CoA lyase 1)
- SLC17A5 (solute carrier family 17 member 5)
- MTHFD1 (methylenetetrahydrofolate dehydrogenase, cyclohydrolase and formyltetrahydrofolate synthetase 1)
- RPL36 (ribosomal protein L36)
- RPL35A (ribosomal protein L35a)
- TPK1 (thiamin pyrophosphokinase 1)
- MTHFR (methylenetetrahydrofolate reductase)
- RPS28 (ribosomal protein S28)
- DDX42 (DEAD-box helicase 42)
- RPL26L1 (ribosomal protein L26 like 1)
- ATP4B (ATPase H+/K+ transporting subunit beta)
- RPL26 (ribosomal protein L26)
- SLC5A6 (solute carrier family 5 member 6)
- TF (transferrin)
- ALAS2 (5'-aminolevulinate synthase 2)
- TSR2 (TSR2 ribosome maturation factor)
- MMD (monocyte to macrophage differentiation associated)
- RPL15 (ribosomal protein L15)
- FOLR1 (folate receptor alpha)
- LMBRD1 (LMBR1 domain containing 1)
- CYGB (cytoglobin)
- NCALD (neurocalcin delta)
- SLC19A1 (solute carrier family 19 member 1)
- RPS10 (ribosomal protein S10)
- GSPT1 (G1 to S phase transition 1)
- HP (haptoglobin)
- TFRC (transferrin receptor)
- HPR (haptoglobin-related protein)
- MTHFD1L (methylenetetrahydrofolate dehydrogenase (NADP+ dependent) 1 like)
- TPGS2 (tubulin polyglutamylase complex subunit 2)
- MIR145 (microRNA 145)
- RPS15 (ribosomal protein S15)
- MIR146A (microRNA 146a)
- EML1 (EMAP like 1)
- ALDH1L1 (aldehyde dehydrogenase 1 family member L1)
- HBA1 (hemoglobin subunit alpha 1)
- POLG2 (DNA polymerase gamma 2, accessory subunit)
- HBA2 (hemoglobin subunit alpha 2)
- DIAPH1 (diaphanous related formin 1)
- FDXR (ferredoxin reductase)
- EPO (erythropoietin)
- CHRD (chordin)
- HPRT1 (hypoxanthine phosphoribosyltransferase 1)
- KRT84 (keratin 84)
- MBD1 (methyl-CpG binding domain protein 1)
- GLIS3 (GLIS family zinc finger 3)
- IL3 (interleukin 3)
- NAAA (N-acylethanolamine acid amidase)
- RPS6 (ribosomal protein S6)
- SLC25A4 (solute carrier family 25 member 4)
- PSAT1 (phosphoserine aminotransferase 1)
- CLCN6 (Cl-/H+ antiporter 6)
- LRP2 (LDL receptor related protein 2)
- TYMS (thymidylate synthetase)
- TPH1 (tryptophan hydroxylase 1)
- TP53 (tumor protein p53)
- ALPG (alkaline phosphatase, germ cell)
- ALPP (alkaline phosphatase, placental)
- ALPL (alkaline phosphatase, biomineralization associated)
- DYNC1I2 (dynein cytoplasmic 1 intermediate chain 2)
- DUT (deoxyuridine triphosphatase)
- KRT83 (keratin 83)
- LDHA (lactate dehydrogenase A)
- INS (insulin)
- HLCS (holocarboxylase synthetase)
- ATP4A (ATPase H+/K+ transporting subunit alpha)
- AGO2 (argonaute RISC catalytic component 2)
- ETV1 (ETS variant transcription factor 1)
- KITLG (KIT ligand)
- FOLR2 (folate receptor beta)
- HOXD13 (homeobox D13)
- SNRPD1 (small nuclear ribonucleoprotein D1 polypeptide)
- LRBA (LPS responsive beige-like anchor protein)
- EPOR (erythropoietin receptor)
- FPGS (folylpolyglutamate synthase)
- QDPR (quinoid dihydropteridine reductase)
- HTN3 (histatin 3)
- UNG (uracil DNA glycosylase)
- UBA52 (ubiquitin A-52 residue ribosomal protein fusion product 1)
- PKLR (pyruvate kinase L/R)
- EGR1 (early growth response 1)
- HBE1 (hemoglobin subunit epsilon 1)
- ABCC8 (ATP binding cassette subfamily C member 8)
- CLCN5 (Cl-/H+ antiporter 5)
- ATP12A (ATPase H+/K+ transporting non-gastric alpha2 subunit)
- UMPS (uridine monophosphate synthetase)
- KCNJ11 (potassium inwardly rectifying channel subfamily J member 11)
- TES (testin LIM domain protein)
- RPS27A (ribosomal protein S27a)
- SIRPA (signal regulatory protein alpha)
- RER1 (retention in endoplasmic reticulum sorting receptor 1)
- MPO (myeloperoxidase)
- MPV17 (mitochondrial inner membrane protein MPV17)
- APRT (adenine phosphoribosyltransferase)
- TKT (transketolase)
